# spinal rigidity

Organism: Homo sapiens
Source: Harmonizome dataset GWASdb SNP-Phenotype Associations
Set type: phenotype
Association: gene-phenotype associations by manual GWAS curation
Measurement: genetic association by data aggregation from genome-wide association and other genetic association studies

Reduced ability to move the vertebral column with a resulting limitation of neck and trunk flexion. (Human Phenotype Ontology, HP_0003306)

Genes (21):
MICA, ERAP1, IL23R, TRIM31, KIF21B, CAST, SLC17A2, ANO6, ANTXR2, CARD9, BTN2A1, SLC17A3, MALRD1, CSF2RB, GRAMD1B, TNFRSF1A, PTPN1, SARM1, TMEM97, CCDC162P, CDH13

Link: http://jjwanglab.org/gwasdb/gwasdb2/gwasdb2/go_trait/HP:0003306
